Organism: Homo sapiens
Source: Enrichr library Rummagene signatures
Set type: gene sets mined from supplementary tables of open-access papers
Resource: https://rummagene.com/

Labelled up (91):
MAML2, MEF2C, COL9A1, DUSP6, DUSP4, PZP, ELK3, ATP1B2, GFRA1, PADI2, ATRNL1, SPATA31A1, RXRG, CTSB, RGS10, ROPN1B, LRCH1, CAMK2N1, SPATA31A6, KDELR3, ETV5, OVGP1, MMP17, DOCK10, EDA2R,
EYA1, SPATA31A5, SP110, LAPTM5, VLDLR, RHOJ, SMOC1, RNF24, GFRA3, LAMB1, SULF1, RGS16, ITPRID2, ADAM12, LPL, SPON1, NR2F2, OSBPL10, ROPN1, SPRY2, SPATA31C1, PLEKHH1, SPATA31C2, ALX1, SERPINB9,
EDNRA, NID1, NR2F1, TXNIP, NID2, SPATA31A7, CYRIA, GSN, CDKN1A, SPATA31A3, GMFG, GFRA2, FGD5, CLIP4, SPATA31E1, ARRB1, RFTN2, MMP2, ERBB3, A2M, KANK4, LBH, BGN, GALNT14, SOX10,
TRIL, ABCA5, COL11A2, RIPOR1, LPAR6, ARRDC4, BCHE, ZBTB16, NR4A1, TRPV4, NPR3, UNC5C, LETMD1, LSAMP, NGFR, SNAI1

Gene set: PMC6101942-elife-35786-supp4.xlsx-ANC D6 Vs D3 ANC-up-Unnamed 0
Study: PMC6101942
